PSN1 PANCREAS
Homo sapiens, Enrichr library Cancer Cell Line Encyclopedia

Set type: genes highly expressed in a cancer cell line relative to other lines
Resource: https://portals.broadinstitute.org/ccle/home

Genes (121):
ABCA6, ACOXL, ADAM8, ADGRE2, ANXA10, APCDD1L, B3GNT7, CACNA2D4, CACNG6, CALB2, CALHM3, CAMKV, CAPRIN2, CCDC152, CCDC181, CIDEC, CLDN10, CNNM1, CREB3L3, CST1, CST2, CYP11A1, CYP1B1-AS1, DDX10, DHRS9,
DNAH2, DPP9, EGR4, ELK1, EPHB6, FABP4, FAM9B, FCGBP, FFAR4, FMO5, FOXL1, GABRA2, GBP2, GCOM1, GLB1L3, GLDN, GNG4, GPR153, GPR65, H19, HAPLN1, HES7, HP, HS6ST3, HTR7,
HTRA3, HYAL4, IL18R1, IL33, IL33R, IL37, INTS13, KDR, LAIR2, LFNG, LHX1, LMNTD1, LOC100130894, LOC100506108, LOC100507425, LOC152225, LOC201651, LOC283050, LPCAT4, LRP5, LRRC27, MAGI1, MAP2K7, MROH2A, MUC5AC,
NGEF, NHERF2, NOX5, NR5A2, NTS, NTSR1, OGFR, OTULINL, PAEP, PAPPA, PAQR5, PPP1R14A, PPRC1, PRSS1, PRSS3P2, PSAPL1, PTGIS, RBP4, RPH3AL, S100A5, SCNN1B, SEMA3G, SFR1, SIN3B, SIX2,
SIX3, SLC17A9, SLC1A7, SLC23A2, SLC37A2, SLC6A9, SPINK4, SPRED2, STK32C, SUCNR1, SYN1, TBX15, TFF1, TFF2, TFF3, TNS4, UBALD1, VSIG1, WFDC3, WSCD1, XAB2
